Phenotype: Myotonia
Organism: Homo sapiens
Source: Human Phenotype Ontology gene annotations
An involuntary and painless delay in the relaxation of skeletal muscle following contraction or electrical stimulation.
Identifier: HP:0002486
Synonyms: Delayed relaxation of muscle fibers after contraction; Delayed relaxation of muscle fibres after contraction
Parent terms: is a Abnormal muscle physiology
Child terms with annotated genes: EMG: myotonic runs (3); Myotonia with warm-up phenomenon (2); Percussion myotonia (9); Paradoxical myotonia (1); Handgrip myotonia (6); Myotonia of the face (1); Myotonia of the jaw (1); Myotonia of the lower limb (1); Myotonia of the upper limb (1); Cold-sensitive myotonia (1)

Genes with this phenotype in their diseases (24):
- CACNA1A (calcium voltage-gated channel subunit alpha1 A): episodic ataxia type 2 (OMIM:108500)
- CACNA1S (calcium voltage-gated channel subunit alpha1 S): Thyrotoxic periodic paralysis (ORPHA:79102); Hypokalemic periodic paralysis (ORPHA:681)
- CLCN1 (chloride voltage-gated channel 1): myotonia congenita, autosomal recessive (OMIM:255700, 2/2); Thomsen and Becker disease (ORPHA:614, very frequent); myotonia congenita, autosomal dominant (OMIM:160800, 7/9)
- CNBP (CCHC-type zinc finger nucleic acid binding protein): Proximal myotonic myopathy (ORPHA:606, very frequent); myotonic dystrophy type 2 (OMIM:602668)
- DMPK (DM1 protein kinase): Congenital-onset Steinert myotonic dystrophy (ORPHA:589821, frequent); myotonic dystrophy type 1 (OMIM:160900)
- EMD (emerin): X-linked Emery-Dreifuss muscular dystrophy (ORPHA:98863, very frequent)
- FHL1 (four and a half LIM domains 1): X-linked Emery-Dreifuss muscular dystrophy (ORPHA:98863, very frequent)
- GABRA3 (gamma-aminobutyric acid type A receptor subunit alpha3): Thyrotoxic periodic paralysis (ORPHA:79102)
- HINT1 (histidine triad nucleotide binding protein 1): Autosomal recessive axonal neuropathy with neuromyotonia (ORPHA:324442, very frequent)
- HSPG2 (heparan sulfate proteoglycan 2): Schwartz-Jampel syndrome (ORPHA:800, very frequent)
- KCNA1 (potassium voltage-gated channel subfamily A member 1): Episodic ataxia type 1 (ORPHA:37612, occasional)
- KCNE3 (potassium voltage-gated channel subfamily E regulatory subunit 3): Hypokalemic periodic paralysis (ORPHA:681)
- KCNJ18 (potassium inwardly rectifying channel subfamily J member 18): Thyrotoxic periodic paralysis (ORPHA:79102)
- LIFR (LIF receptor subunit alpha): Stüve-Wiedemann syndrome 1 (OMIM:601559)
- LMNA (lamin A/C): familial partial lipodystrophy, Dunnigan type (OMIM:151660, 1/6); Autosomal recessive Emery-Dreifuss muscular dystrophy (ORPHA:98855, very frequent); Autosomal dominant Emery-Dreifuss muscular dystrophy (ORPHA:98853, very frequent)
- PFKM (phosphofructokinase, muscle): Glycogen storage disease due to muscle phosphofructokinase deficiency (ORPHA:371, very frequent)
- SCN4A (sodium voltage-gated channel alpha subunit 4): hyperkalemic periodic paralysis (OMIM:170500, frequent); potassium-aggravated myotonia (OMIM:608390, 2/2); Myotonia permanens (ORPHA:99735, very frequent); 5 more
- SYNE1 (spectrin repeat containing nuclear envelope protein 1): Autosomal dominant Emery-Dreifuss muscular dystrophy (ORPHA:98853, very frequent)
- SYNE2 (spectrin repeat containing nuclear envelope protein 2): Autosomal dominant Emery-Dreifuss muscular dystrophy (ORPHA:98853, very frequent)
- TMEM43 (transmembrane protein 43): Autosomal dominant Emery-Dreifuss muscular dystrophy (ORPHA:98853, very frequent)
- TTI2 (TELO2 interacting protein 2): Severe intellectual disability-short stature-behavioral abnormalities-facial dysmorphism syndrome (ORPHA:391307, occasional)
- UCHL1 (ubiquitin C-terminal hydrolase L1): early-onset progressive neurodegeneration-blindness-ataxia-spasticity syndrome (OMIM:615491, 2/6)
- VAPB (VAMP associated protein B and C): Autosomal dominant adult-onset proximal spinal muscular atrophy (ORPHA:209335, occasional)
- VMA21 (vacuolar ATPase assembly factor VMA21): X-linked myopathy with excessive autophagy (OMIM:310440)

Genes in whose patients this phenotype was looked for and not seen (3):
- ATP2A1 (ATPase sarcoplasmic/endoplasmic reticulum Ca2+ transporting 1): Brody myopathy (OMIM:601003, 0/5)
- CACNA1S : hypokalemic periodic paralysis, type 1 (OMIM:170400, 0/1)
- SCN4A : hypokalemic periodic paralysis, type 1 (OMIM:170400, 0/1); hypokalemic periodic paralysis, type 2 (OMIM:613345, 0/1)

Further genes annotated to more specific terms (9):
- ACTA1 (actin alpha 1, skeletal muscle)
- ANO5 (anoctamin 5)
- CAV3 (caveolin 3)
- CAVIN1 (caveolae associated protein 1)
- COX11 (cytochrome c oxidase copper chaperone COX11)
- DNAJB6 (DnaJ heat shock protein family (Hsp40) member B6)
- PURA (purine rich element binding protein A)
- SGCG (sarcoglycan gamma)
- SVIL (supervillin)
